# Neonatal hemochromatosis

Organism: Homo sapiens
Source: Enrichr library Rare Diseases AutoRIF ARCHS4 Predictions
Set type: genes associated with a disease
Resource: https://amp.pharm.mssm.edu/geneshot/

Genes (200):
MTND4P20, CYB5A, TFR2, EPHX2, CYP2E1, APOM, ACSM5, F11, AADAC, C9, CYP4F12, GPT, DPYS, NR1I2, CYP2C9, SERPINA11, FTCD, SLC39A5, MAT1A, SLC22A1, SLC13A5, TMEM176A, ITIH1, SMLR1, CFHR1,
GLYCTK, SEMA4G, ANG, ACAA2, PBLD, UGT1A1, C2, UGT2B4, ASL, HGFAC, F7, REEP6, BHMT2, CYP2C8, KNG1, ITIH4, UGT1A3, ABCG8, AKR1C4, APOA5, PON1, C5, AFM, GC, PCK1,
GYS2, ADH4, RP5-966M1.6, NR1H4, RGN, HPX, RP11-407N17.3, UGT2B10, RNF128, PROC, CYP4A11, ADH1C, FGA, FGB, PIPOX, CPB2, SLC2A2, GCKR, SLC10A1, C3, APOH, OTC, C4BPB, ASGR2, MBL2,
CPN2, MST1, SLC28A1, C4BPA, ANGPTL3, PAH, ENTPD5, SERPINA7, PLGLB2, SLCO2B1, HPD, UGT1A4, C4A, APOB, APOC4-APOC2, ACY1, CREB3L3, ALB, ARSL, SLC5A9, SLC25A47, FGL1, F10, ARG1, SEC16B,
AMBP, HPN, MLXIPL, SERPINA1, CYP2D6, ORM1, APOA2, ADH1A, PLG, APOC1, FMO5, TM4SF5, PLA2G12B, CFHR5, PDZK1, SLC38A3, CYP4F2, RP4-608O15.3, ACOX2, CFHR4, C8B, ORM2, CYP8B1, SERPINF2, SLCO1B1,
HYAL1, F2, TMEM82, TAT, PRODH2, HNF4A, HMGCS2, C3P1, SERPINC1, C2orf72, GJB1, CFHR2, FABP1, C8A, C6, HSD17B6, CPN1, SLC22A7, POR, HPR, ABCC6, SLC17A4, CYP2C18, CES2, HAO2,
SELENOP, CFI, MST1P2, CCL15-CCL14, KHK, VIL1, AGXT, SARDH, RP11-903H12.5, SERPINA10, FGG, ACSM2B, RBP4, MTTP, TDO2, AGXT2, UROC1, CMBL, ABCG5, MOGAT2, APOC3, SERPINA4, GSTA1, ITIH2, ITIH3,
APOF, SAA4, APCS, INHBC, G6PC1, HAO1, FMO3, ASGR1, NAT2, UGT2B7, PCK2, F9, EPS8L3, EHHADH, CFB, HGD, VTN, CFHR3, SERPIND1, A1CF, TF, SDS, A1BG, ADH6, ALDH4A1
